# membrane bending

Organism: Rattus norvegicus
Source: Gene Ontology annotations
Aspect: biological process
Evidence codes: IBA biological aspect of ancestor; IMP mutant phenotype; ISO sequence orthology

A membrane organization process resulting in the bending of a membrane.

Genes annotated directly (4):
- Ica1l (islet cell autoantigen 1-like): involved in, IBA
- Picalm (phosphatidylinositol binding clathrin assembly protein): involved in, ISO
- Ica1 (islet cell autoantigen 1): involved in, IBA
- Sh3gl2 (SH3 domain containing GRB2 like 2, endophilin A1): involved in, IMP PMID:16763559

Identifier: GO:0097753
Parent terms: is a membrane organization
